Phenotype: Thoracic kyphosis
Species: Homo sapiens
Database: Human Phenotype Ontology gene annotations
Description: Over curvature of the thoracic region, leading to a round back or if sever to a hump.
Identifier: HP:0002942
Synonyms: Accentuated thoracic kyphosis; Exaggerated thoracic kyphosis
Parent terms: is a Kyphosis; is a Abnormal thoracic spine morphology
Child terms with annotated genes: Lower thoracic kyphosis (1); Thoracolumbar kyphosis (22)

Genes with this phenotype in their diseases (42):
- AARS1 (alanyl-tRNA synthetase 1): Trichothiodystrophy (ORPHA:33364, occasional)
- ADAMTS15 (ADAM metallopeptidase with thrombospondin type 1 motif 15): arthrogryposis, distal, type 12 (OMIM:620545, 4/5)
- AIFM1 (apoptosis inducing factor mitochondria associated 1): spondyloepimetaphyseal dysplasia, Bieganski type (OMIM:300232)
- ALDH3A2 (aldehyde dehydrogenase 3 family member A2): Sjogren-Larsson syndrome (OMIM:270200)
- ANKRD11 (ankyrin repeat domain 11): KBG syndrome (ORPHA:2332, frequent); KBG syndrome (OMIM:148050, 1/7)
- AP1G1 (adaptor related protein complex 1 subunit gamma 1): Usmani-Riazuddin syndrome, autosomal dominant (OMIM:619467, 1/6)
- CARS1 (cysteinyl-tRNA synthetase 1): Trichothiodystrophy (ORPHA:33364, occasional)
- COL2A1 (collagen type II alpha 1 chain): spondyloepiphyseal dysplasia with metatarsal shortening (OMIM:609162)
- CYP27A1 (cytochrome P450 family 27 subfamily A member 1): Cerebrotendinous xanthomatosis (ORPHA:909, occasional)
- DBR1 (debranching RNA lariats 1): Trichothiodystrophy (ORPHA:33364, occasional)
- DMD (dystrophin): Symptomatic form of muscular dystrophy of Duchenne and Becker in female carriers (ORPHA:206546, occasional)
- DYM (dymeclin): Dyggve-Melchior-Clausen disease (OMIM:223800)
- ERCC2 (ERCC excision repair 2, TFIIH core complex helicase subunit): Trichothiodystrophy (ORPHA:33364, occasional)
- ERCC3 (ERCC excision repair 3, TFIIH core complex helicase subunit): Trichothiodystrophy (ORPHA:33364, occasional)
- GTF2E2 (general transcription factor IIE subunit 2): Trichothiodystrophy (ORPHA:33364, occasional)
- GTF2H5 (general transcription factor IIH subunit 5): Trichothiodystrophy (ORPHA:33364, occasional)
- HECTD4 (HECT domain E3 ubiquitin protein ligase 4): neurodevelopmental disorder with seizures, spasticity, and complete or partial agenesis of the corpus callosum (OMIM:620250, 1/7)
- KDM6B (lysine demethylase 6B): neurodevelopmental disorder with coarse facies and mild distal skeletal abnormalities (OMIM:618505, 3/3)
- KY (kyphoscoliosis peptidase): myofibrillar myopathy 7 (OMIM:617114, 2/2)
- LMNA (lamin A/C): Emery-Dreifuss muscular dystrophy 2, autosomal dominant (OMIM:181350, 1/41)
- MPLKIP (M-phase specific PLK1 interacting protein): Trichothiodystrophy (ORPHA:33364, occasional)
- NARS1 (asparaginyl-tRNA synthetase 1): neurodevelopmental disorder with microcephaly, impaired language, epilepsy, and gait abnormalities (OMIM:619092, 1/8)
- NFIX (nuclear factor I X): Marshall-Smith syndrome (OMIM:602535, 5/9)
- PHF8 (PHD finger protein 8): intellectual developmental disorder, X-linked, syndromic, Siderius type (OMIM:300263)
- PIK3C2A (phosphatidylinositol-4-phosphate 3-kinase catalytic subunit type 2 alpha): oculocerebrodental syndrome (OMIM:618440); Oculoskeletodental syndrome (ORPHA:557003, occasional)
- PRKG2 (protein kinase cGMP-dependent 2): spondylometaphyseal dysplasia, pagnamenta type (OMIM:619638, 2/3)
- PUF60 (poly(U) binding splicing factor 60): Intellectual disability-cardiac anomalies-short stature-joint laxity syndrome (ORPHA:508498, occasional)
- RMRP (RNA component of mitochondrial RNA processing endoribonuclease): anauxetic dysplasia 1 (OMIM:607095, 2/2)
- RNF113A (ring finger protein 113A): Trichothiodystrophy (ORPHA:33364, occasional)
- RYR1 (ryanodine receptor 1): King Denborough syndrome (OMIM:619542, 1/1)
- SLC13A1 (solute carrier family 13 member 1): hyposulfatemia with skeletal dysplasia (OMIM:621654, 1/1)
- SMARCAL1 (SNF2 related chromatin remodeling annealing helicase 1): Schimke immuno-osseous dysplasia (OMIM:242900)
- SRD5A3 (steroid 5 alpha-reductase 3): Kahrizi syndrome (OMIM:612713, 3/3)
- TARS1 (threonyl-tRNA synthetase 1): Trichothiodystrophy (ORPHA:33364, occasional)
- TONSL (tonsoku like, DNA repair protein): spondyloepimetaphyseal dysplasia, sponastrime type (OMIM:271510)
- TPM2 (tropomyosin 2): congenital myopathy 23 (OMIM:609285, 1/8)
- TRA2B (transformer 2 beta homolog): Ramond-Elliott neurodevelopmental syndrome (OMIM:621421, 1/1)
- TRAPPC2 (trafficking protein particle complex subunit 2): Spondyloepiphyseal dysplasia tarda (ORPHA:93284, occasional)
- TRPV4 (transient receptor potential cation channel subfamily V member 4): Spondylometaphyseal dysplasia, Kozlowski type (ORPHA:93314, occasional)
- VPS33A (VPS33A core subunit of CORVET and HOPS complexes): Mucopolysaccharidosis-like syndrome with congenital heart defects and hematopoietic disorders (ORPHA:505248, occasional)
- WDR81 (WD repeat domain 81): cerebellar ataxia, impaired intellectual development, and dysequilibrium syndrome 2 (OMIM:610185)
- XYLT2 (xylosyltransferase 2): Spondylo-ocular syndrome (ORPHA:85194, very frequent)

Further genes annotated to more specific terms (21):
- NPR2 (natriuretic peptide receptor 2)
- KIF22 (kinesin family member 22)
- LBR (lamin B receptor)
- AMER1 (APC membrane recruitment protein 1)
- CCN6 (cellular communication network factor 6)
- LHX3 (LIM homeobox 3)
- FGFR3 (fibroblast growth factor receptor 3)
- GUSB (glucuronidase beta)
- FBXO28 (F-box protein 28)
- FLNB (filamin B)
- GLB1 (galactosidase beta 1)
- CDH11 (cadherin 11)
- POP1 (POP1 ribonuclease P/MRP subunit)
- GBA1 (glucosylceramidase beta 1)
- SLC26A2 (solute carrier family 26 member 2)
- MGAT2 (alpha-1,6-mannosyl-glycoprotein 2-beta-N-acetylglucosaminyltransferase)
- EXTL3 (exostosin like glycosyltransferase 3)
- RMP64 (ribonuclease MRP subunit p64)
- GNPTAB (N-acetylglucosamine-1-phosphate transferase subunits alpha and beta)
- MED12L (mediator complex subunit 12L)
- MAN2B1 (mannosidase alpha class 2B member 1)
